GO term: MHC class Ib protein complex assembly
Species: Macaca mulatta
Database: Gene Ontology annotations
Description: The aggregation, arrangement and bonding together of a set of components to form an MHC class Ib protein complex. Class Ib here refers to non-classical class I molecules.
Identifier: GO:0002398
Parent terms: is a MHC protein complex assembly
Aspect: biological process
Evidence codes: IEA electronic annotation

Genes annotated directly (1):
- TAPBP (TAP binding protein): involved in, IEA
